microRNA set: GPRASP1
Species: Homo sapiens
Database: miEAA, miRTarBase mature

microRNAs (2):
- hsa-miR-2681-5p
- hsa-miR-3140-3p
